GO Biological Process 2018
Organism: Danio rerio
Source: FishEnrichr
Each entry lists genes annotated to a Gene Ontology biological process.

## adenylate cyclase-inhibiting G-protein coupled glutamate receptor signaling pathway (GO:0007196)
Genes: grm4, grm8a, grm8b, grm6a, grm6b

## neurotransmitter receptor transport, endosome to postsynaptic membrane (GO:0098887)
Genes: rab11a, rab11al, arhgap44b, scrib, si:ch211-114m9, erbin

## chrna3
Genes: chrna1, trpa1a, trpa1b, gabrz, htr3b, gabrp, htr3a

## negative regulation of cyclin-dependent protein serine/threonine kinase activity (GO:0045736)
Genes: cdk5rap1, cdkn1bb, cdkn1ca, cdkn1ba, cdkn1cb

## protein prenylation (GO:0018342)
Genes: rabggtb, fnta, fntb, ptar1, pggt1b, rabggta

## polyadenylation-dependent snoRNA 3'-end processing (GO:0071051)
Genes: exosc5, exosc6, tent4a, exosc2, exosc3, exosc4

## Rac protein signal transduction (GO:0016601)
Genes: rac1b, LOC100537765, rac1a, rac2, rac1l

## carotene catabolic process (GO:0016121)
Genes: bco2l, rpe65b, rpe65a, bco1l, bco1, rpe65c, bco2b, bco2a

## oligosaccharide catabolic process (GO:0009313)
Genes: neu1, slc3a1, neu4, neu3, man2c1

## sensory perception of pain (GO:0019233)
Genes: adcyap1a, trpa1b, oprm1, oprl1, oprk1, nipsnap1, adcyap1b

## positive regulation of RNA polymerase II transcriptional preinitiation complex assembly (GO:0045899)
Genes: psmc2, psmc3, psmc4, psmc5, psmc6, psmc1a, psmc1b

## phosphate ion transmembrane transport (GO:0035435)
Genes: slc25a3b, slc25a10b, slc25a3a, slc25a14, slc20a1b, slc20a1a, slc20a2, si:ch1073-100f3

## positive regulation of phosphorylation of RNA polymerase II C-terminal domain (GO:1901409)
Genes: ccnk, ccnt2a, ccnt2b, ccnh, ccnl1b, ccnc, ccnl1a, ccnt1

## postsynaptic membrane assembly (GO:0097104)
Genes: nlgn4xa, nlgn2b, nlgn3b, nlgn2a, nlgn3a, cel.1, nlgn1, nlgn4xb

## potassium ion transport (GO:0006813)
Genes: abcc8, abcc9, abcc8b, cdkn1bb, cdkn1ba

## synaptic transmission, glycinergic (GO:0060012)
Genes: glra3, glra1, glrbb, slc6a5, glra2, glrba, glra4a, glra4b

## peptidyl-proline hydroxylation to 4-hydroxy-L-proline (GO:0018401)
Genes: p4ha1a, p4ha1b, zgc:152670, p4ha3, p4ha2, p4htma, p4htmb

## protein localization to microtubule plus-end (GO:1904825)
Genes: mapre3a, mapre3b, mapre1a, mapre1b, mapre2

## positive regulation of transcription from RNA polymerase II promoter in response to heat stress (GO:0061408)
Genes: hsf1, hsf2, hsf5, hsf4, si:dkey-18a10

## positive regulation of cholesterol esterification (GO:0010873)
Genes: si:dkey-7f3, zgc:162608, apoea, apoa1a, apoa1b, apoeb, apoa4a, apoa4b

## glycerophospholipid catabolic process (GO:0046475)
Genes: pla2g4ab, pla2g4aa, zgc:101699, si:ch73-55i23, gpcpd1, pla2g4f

## protein processing involved in protein targeting to mitochondrion (GO:0006627)
Genes: immp2l, immp1l, uqcrc2b, uqcrc2a, si:ch73-1a9, pmpca, mipepa

## smooth muscle cell differentiation (GO:0051145)
Genes: tmem204, myocd, si:dkeyp-69b9, mrtfab, mrtfba, mrtfaa, mrtfbb

## adenylate cyclase-activating dopamine receptor signaling pathway (GO:0007191)
Genes: drd1b, LOC563567, drd1a, drd6b, gnas, drd7

## malate-aspartate shuttle (GO:0043490)
Genes: slc25a22b, slc25a55b, slc25a55a, slc25a22a, slc25a12, slc25a13, slc25a18

## phosphatidylcholine metabolic process (GO:0046470)
Genes: si:dkey-7f3, zgc:162608, abhd3, apoa4a, apoa4b, pemt

## protein export from nucleus (GO:0006611)
Genes: ranbp3a, ranbp3b, xpo4, cse1l, xpo7, si:dkeyp-20g2, nup42, nup88

## amyloid-beta metabolic process (GO:0050435)
Genes: bace2, psen1, psen2, psenen, ide

## aspartate transport (GO:0015810)
Genes: slc25a22b, slc25a55b, slc25a55a, slc25a22a, slc25a12, slc25a13, slc25a18

## reverse cholesterol transport (GO:0043691)
Genes: si:dkey-7f3, zgc:162608, apoea, apoa1a, apoa1b, apoeb, apoa4a, apoa4b

## nuclear polyadenylation-dependent rRNA catabolic process (GO:0071035)
Genes: exosc7, exosc8, exosc9, tent4a, exosc2, exosc3

## ubiquitin-dependent protein catabolic process via the multivesicular body sorting pathway (GO:0043162)
Genes: ubap1lb, ubap1la, vps36, vps25, snf8, ubap1, vps28

## response to reactive oxygen species (GO:0000302)
Genes: per2, pxmp2, cat, per1a, apodb, apoda, cry1a, romo1

## double-strand break repair via break-induced replication (GO:0000727)
Genes: gins4, cdc45, mus81, gins2, cdc7

## vesicle fusion with Golgi apparatus (GO:0048280)
Genes: sec22bb, gosr2, vti1b, sec22ba, vti1a

## regulation of heart rate by cardiac conduction (GO:0086091)
Genes: kcnh6b, kcnh6a, scn1bb, scn1ba, si:ch211-225p5, scn3b

## adenylate cyclase-inhibiting serotonin receptor signaling pathway (GO:0007198)
Genes: parietopsin, htr5ab, htr5aa, htr1ab, htr1aa, LOC101885642

## phosphorylation of RNA polymerase II C-terminal domain (GO:0070816)
Genes: cdk9, gtf2h4, ercc3, gtf2h1, gtf2h3, cdk12, cdk13

## B cell activation involved in immune response (GO:0002312)
Genes: gpr183b, msh6, gpr183a, rnf8, exo1, msh2, rnf168, batf

## positive regulation of actin cytoskeleton reorganization (GO:2000251)
Genes: baiap2b, baiap2l1b, baiap2l1a, baiap2l2b, baiap2a, baiap2l2a, zgc:158689

